Organism: Homo sapiens
Source: GenCC gene-disease validity submissions

Genes (1):
- MNX1 (motor neuron and pancreas homeobox 1): strong (autosomal recessive, Genomics England PanelApp); strong (autosomal dominant, Labcorp Genetics (formerly Invitae)) PMID:10631160 PMID:10749657; supportive (autosomal dominant, Orphanet) PMID:22820079 PMID:23370340; definitive (autosomal dominant, G2P) PMID:7550324 PMID:9843207; 1 more

Disease: Currarino triad
Identifier: MONDO:0008305
